Organism: Homo sapiens
Source: DisGeNET, all sources
Class: Disease or Syndrome

Score 0.3 or more (3):
TG, CTLA4, C1S

Score 0.1 to 0.3 (29):
IL2RA, PTPN22, PTEN, VAV3, FOXD3, BRAF, CLCNKB, HLA-DRB1, IFNG, IL6, IL17A, LPP, PLCG2, POLG, RET, SLC12A3, TBX2, TPO, TSHR, SLC25A27, SEC23B, CA10, TTC7A, BACH2, DCLRE1C,
HT, TRIM60, TIMM23, MIR3681HG

Score below 0.1, mostly text-mined (303):
CXCL10, TNF, VDR, FOXP3, IL10, SLC6A4, FAS, IL1B, ISG20, TGFB1, CD274, RBM45, ATN1, HLA-DQA1, ICAM1, PTCH1, TP53, FASLG, HLA-C, IL4, KRT19, IL37, IL23R, LINC01193, BCL2,
CD40, F9, HLA-DQB1, IL18, LGALS3, TAS2R38, SLC5A5, STAT3, TSHB, CCDC6, IL23A, SELENOS, MIR125A, AQP3, CALCA, CASP8, CAV1, CD68, CYP27B1, DPP4, EDN1, EPHB2, ESR1, ESR2, FCGRT,
FLNB, HIF1A, HLA-A, HLA-B, HLA-DPB1, HLA-DRB4, HLA-G, IFNA1, IFNA13, IL5, IL12B, IL15, INS, MBL2, NCAM1, SLC26A4, PIK3CA, PPARG, MAPK1, PTGS2, PTPRC, S100A8, S100A9, SPP1, TRBV20OR9-2,
TLR2, TNFSF4, H2AC14, CLDN1, IL33R, SIRT1, ICOS, WDR11, IFIH1, IL33, IL17F, FCRL3, AITD1, MIR146A, MIR155, MIR451A, CD24, ABCA1, ACP1, ADA, AFP, AGER, JAG1, AMH, AIRE,
APOA1, AQP4, AVP, CCND1, BCL6, BDNF, BGLAP, BLK, C3, CASP3, CD1A, CD1C, CD3G, CD14, CD19, CD27, CD28, CD80, CD86, TNFRSF8, TNFSF8, SCARB1, CD38, CD81, CDX2,
CCR5, COL1A1, CLDN7, CSF1R, CTSB, CTSS, CYBB, CYP19A1, DAP, DCK, DIO2, DNASE1, EDNRA, EPAS1, ERBB2, ETS1, F3, FCGR2B, FOXO3, MTOR, GAST, GAD1, GAD2, GAS6, GATA3,
GEM, GHRH, GJA1, GLUL, GPX3, GZMB, HLA-DOA, HMGB1, IRF8, IFNA2, IGF1, IGH, IL1A, IL1RN, IL6R, IL7, IRAK2, ITGAL, ITGB2, KIR2DL2, KIR3DL1, KIT, LTA, SH2D1A, MAOB,
MIF, CXCL9, NR3C2, MMP3, MMP9, MT-CO2, NUDT1, MTTP, MTRR, MYC, NDUFB2, NFKB1, NFKBIA, NRAS, NT5E, PCNA, PCYT1A, PIK3CB, PIK3CD, PIK3CG, PLAT, PRKAR1A, PRKCE, PSMB9, PTGDS,
PTH, RAB4A, MOK, RARA, RARG, RASGRF1, RENBP, S100A1, S100B, ATXN2, CCL5, CXCL11, SELENOP, SLAMF1, SLC22A4, SMN1, SMN2, SOAT1, SOS1, STAT1, STAT4, ABCC8, TBX1, TERT, THRB,
TK1, TLR4, UBE2B, UBE2L3, VEGFA, VIP, NCOA4, CDR3, EOMES, TNFRSF25, TNFSF10, IL18RAP, IL18R1, TNFSF18, PDLIM7, CD83, AIM2, GNA14, MAGI2, RASGRP1, TNFSF13B, BTG3, PTGDR2, ECD, IKZF3,
IKZF2, IL17RA, AGO2, IGHV3-23, SETD2, TBX21, IL21R, IL22, F11R, MBIP, GHRL, SDK2, BANK1, CHDH, ZFAT, HAMP, C6orf47, IL21, FCRL2, UNC93B1, TLR10, FBN3, FCRLA, ABCC11, FCRL1,
SCGB3A2, IP6K3, TPH2, EARS2, DOCK11, CEP128, IL34, SLC5A8, TIGIT, IFNL3, IFNL1, MIRLET7E, MIR142, MIR210, MIR22, MIR223, MIR27A, MIR29A, XRCC6P5, MIR326, SNORA21, KIR2DS2, LINC01672, PSC, IFNG-AS1,
CERNA3, MTCO2P12, LINC02605

Disease: Hashimoto Disease
UMLS: C0677607
